Polymorphic catecholergic ventricular tachycardia
Homo sapiens, Enrichr library Rare Diseases GeneRIF ARCHS4 Predictions

Set type: genes associated with a disease
Resource: https://www.ncbi.nlm.nih.gov/gene/about-generif

Genes (200):
NMRK2 SYNM TNNT1 CLIC5 CH17-472G23.4 CACNA1S SRL GOT1 TRIM54 FBXO40 SYNPO PACSIN3 SPEG ANKRD2 ALPK3 NRAP RPL7P3 HRC ART3 MYH2 SCN5A LYNX1 MAPRE3 RBM24 TOM1L2
CA3 MYH7 PDLIM3 NDRG4 NPY6RP SLC41A1 HSPB6 APOBEC2 MYLK2 FABP3 HHATL MYOZ1 FITM1 SYPL2 KCNJ12 UNC45B C10orf71 MYF6 ANKRD23 CAVIN4 MYZAP MYBPC1 SGCA AMPD1 FHL3
KLHL31 NEB MYH1 CAMK2B CSRP3 SMPX PEBP4 PTP4A3 TMEM38A KLHL38 TCAP TXLNB RCAN2 COQ8A MYOT TNNC2 PYGM ACO2 FHL1 USP13 SORBS1 DHRS7C HSPB3 TRIM63 PGAM2
RP11-766F14.2 ASB11 FYCO1 KLHL40 PROB1 TTN SMYD1 RBFOX1 ADSS1 EEF1A2 SLN PPP1R3A ASB15 MYL3 HJV ATP2B2 ACTN2 MLIP PLPP7 HSPB8 MYOZ2 NDRG2 ACTN3 XIRP2 SLC25A4
MYL1 S100A1 SCN1B ADPRHL1 SNTA1 PPP1R12B ATP1A2 CTNNA3 SMCO1 ABLIM2 STAC3 TNNC1 CASQ1 DCAF6 SVIL CAMK2A COX6A2 PLN CAP2 DUSP13B OBSCN ASB2 SH3BGR CLCN4 CMYA5
ABRA MB STYXL2 UCP3 BIN1 ATP2A1 KBTBD12 OGDH RPL3L CORO6 ZBTB47 DIRAS1 ENO3 FBP2 MYO18B ACTA1 XIRP1 LDB3 CACNG1 LRRC2 MYPN FXYD1 HSPB2-C11orf52 ATP1A3 LRRC14B
CAND2 LMOD2 RTN2 MYBPC3 DES ADCY5 KCNT1 PDE4DIP CKM VGLL2 MAP4 TRDN ASB10 PERM1 MYOM1 LRRC39 SMTNL1 JPH1 AKAP6 NT5C1A SGCG WI2-1896O14.1 PFKM GPD1L MFN2
CKMT2 HSPB7 MYOM2 KLHL41 ATP2A2 AC013461.1 MYBPC2 MYOM3 MYADML2 SCN4A TMOD4 SEMA6C DUSP26 TNNI2 PPP1R3C SYNPO2L TNNT3 PRKAG3 PPDPFL SMTNL2 AGL TACC2 CACNB1 JPH2 SHISA4
